Organism: Homo sapiens
Source: miEAA, TransmiR Transcription factors precursor

microRNAs (1):
- hsa-mir-7-1

microRNA set: ILF2
